Set: alveolar echinococcosis
Species: Homo sapiens
Database: Harmonizome dataset DISEASES Text-mining Gene-Disease Association Evidence Scores
Description: An echinococcosis that is caused by the larvae of Echinococcus multilocularis affecting the liver as a slow growing, destructive tumor, with abdominal pain, biliary obstruction, and occasionally metastatic lesions into the lungs and brain. (Human Disease Ontology, DOID_12148)
Set type: disease
Association: gene-disease associations from automated text-mining of biomedical literature
Measurement: association by text-mining

Genes (61):
- RRAGB (Ras related GTP binding B)
- TSPAN3 (tetraspanin 3)
- ITFG1 (integrin alpha FG-GAP repeat containing 1)
- THBS3 (thrombospondin 3)
- RPL37 (ribosomal protein L37)
- SKIC8 (SKI8 subunit of superkiller complex)
- EML1 (EMAP like 1)
- CD4 (CD4 molecule)
- IFNE (interferon epsilon)
- IL17RB (interleukin 17 receptor B)
- PSMA2 (proteasome 20S subunit alpha 2)
- EMP2 (epithelial membrane protein 2)
- HLA-DRB1 (major histocompatibility complex, class II, DR beta 1)
- CCL22 (C-C motif chemokine ligand 22)
- SMAD7 (SMAD family member 7)
- CCL26 (C-C motif chemokine ligand 26)
- IL5 (interleukin 5)
- GPI (glucose-6-phosphate isomerase)
- TNFSF8 (TNF superfamily member 8)
- MAEA (macrophage erythroblast attacher, E3 ubiquitin ligase)
- THEM4 (thioesterase superfamily member 4)
- BOC (BOC cell adhesion associated, oncogene regulated)
- IL10 (interleukin 10)
- SULT1E1 (sulfotransferase family 1E member 1)
- CCL24 (C-C motif chemokine ligand 24)
- IL31 (interleukin 31)
- CCL17 (C-C motif chemokine ligand 17)
- CD79A (CD79a molecule)
- CD86 (CD86 molecule)
- NOVA2 (NOVA alternative splicing regulator 2)
- NELFCD (negative elongation factor complex member C/D)
- MAP2K3 (mitogen-activated protein kinase kinase 3)
- LARGE1 (LARGE xylosyl- and glucuronyltransferase 1)
- LOX (lysyl oxidase)
- PCNA (proliferating cell nuclear antigen)
- CCNB1 (cyclin B1)
- CCL7 (C-C motif chemokine ligand 7)
- SLC35B2 (solute carrier family 35 member B2)
- HLA-DPB1 (major histocompatibility complex, class II, DP beta 1)
- CCL18 (C-C motif chemokine ligand 18)
- RDX (radixin)
- AURKA (aurora kinase A)
- TGFB1 (transforming growth factor beta 1)
- MDH1 (malate dehydrogenase 1)
- MSN (moesin)
- SPP1 (secreted phosphoprotein 1)
- HLA-DRB4 (major histocompatibility complex, class II, DR beta 4)
- LGALS7 (galectin 7)
- WDFY2 (WD repeat and FYVE domain containing 2)
- SMUG1 (single-strand-selective monofunctional uracil-DNA glycosylase 1)
- PLK1 (polo like kinase 1)
- ALPG (alkaline phosphatase, germ cell)
- ALPP (alkaline phosphatase, placental)
- ALPL (alkaline phosphatase, biomineralization associated)
- CCL11 (C-C motif chemokine ligand 11)
- MICA (MHC class I polypeptide-related sequence A)
- CCL20 (C-C motif chemokine ligand 20)
- KLRK1 (killer cell lectin like receptor K1)
- FOXP3 (forkhead box P3)
- CCL4 (C-C motif chemokine ligand 4)
- EZR (ezrin)
